Organism: Homo sapiens
Source: Enrichr library Orphanet Augmented 2021
Set type: genes associated with a disease
Resource: http://www.orphadata.org/

Genes (101):
- SERPINB3 (serpin family B member 3)
- SLURP1 (secreted LY6/PLAUR domain containing 1)
- KPRP (keratinocyte proline rich protein)
- PPP1R13L (protein phosphatase 1 regulatory subunit 13 like)
- IVL (involucrin)
- PLD2 (phospholipase D2)
- ELMO3 (engulfment and cell motility 3)
- LTB4R2 (leukotriene B4 receptor 2)
- LY6G6C (lymphocyte antigen 6 family member G6C)
- SDR9C7 (short chain dehydrogenase/reductase family 9C member 7)
- KRT6B (keratin 6B)
- ITPKC (inositol-trisphosphate 3-kinase C)
- FOXN1 (forkhead box N1)
- WFDC5 (WAP four-disulfide core domain 5)
- KRT17 (keratin 17)
- KLK5 (kallikrein related peptidase 5)
- KLK9 (kallikrein related peptidase 9)
- LY6D (lymphocyte antigen 6 family member D)
- CRCT1 (cysteine rich C-terminal 1)
- SPRR2A (small proline rich protein 2A)
- ALDH3B2 (aldehyde dehydrogenase 3 family member B2)
- KLK14 (kallikrein related peptidase 14)
- ALOXE3 (arachidonate epidermal lipoxygenase 3)
- IGFL1 (IGF like family member 1)
- KRT6C (keratin 6C)
- CLCA2 (chloride channel accessory 2)
- CALML3 (calmodulin like 3)
- CDC42BPG (CDC42 binding protein kinase gamma)
- FGFBP1 (fibroblast growth factor binding protein 1)
- RHOV (ras homolog family member V)
- SPRR4 (small proline rich protein 4)
- KRT4 (keratin 4)
- KCTD11 (potassium channel tetramerization domain containing 11)
- GDPD3 (glycerophosphodiester phosphodiesterase domain containing 3)
- TMEM79 (transmembrane protein 79)
- S100A7 (S100 calcium binding protein A7)
- LCE3D (late cornified envelope 3D)
- KRT14 (keratin 14)
- MROH6 (maestro heat like repeat family member 6)
- SPRR2D (small proline rich protein 2D)
- SOX15 (SRY-box transcription factor 15)
- LCE1C (late cornified envelope 1C)
- CERS3 (ceramide synthase 3)
- IL20RB (interleukin 20 receptor subunit beta)
- LGALS7 (galectin 7)
- SCEL (sciellin)
- GJB3 (gap junction protein beta 3)
- RNASE7 (ribonuclease A family member 7)
- SPRR2G (small proline rich protein 2G)
- GJB5 (gap junction protein beta 5)
- KRT5 (keratin 5)
- C15orf62 (chromosome 15 open reading frame 62)
- LCE3E (late cornified envelope 3E)
- RABGGTA (Rab geranylgeranyltransferase subunit alpha)
- LGALS7B (galectin 7B)
- SBSN (suprabasin)
- GRHL3 (grainyhead like transcription factor 3)
- MICALL1 (MICAL like 1)
- KRT16P3 (keratin 16 pseudogene 3)
- SPRR2B (small proline rich protein 2B)
- RNF225 (ring finger protein 225)
- FAM25A (family with sequence similarity 25 member A)
- SPRR1B (small proline rich protein 1B)
- CST6 (cystatin E/M)
- ANXA8 (annexin A8)
- CYSRT1 (cysteine rich tail 1)
- KLK8 (kallikrein related peptidase 8)
- PNLIPRP3 (pancreatic lipase related protein 3)
- CRNN (cornulin)
- SERPINB13 (serpin family B member 13)
- IL36RN (interleukin 36 receptor antagonist)
- REEP4 (receptor accessory protein 4)
- LYPD3 (LY6/PLAUR domain containing 3)
- SFN (stratifin)
- KRTDAP (keratinocyte differentiation associated protein)
- PGLYRP3 (peptidoglycan recognition protein 3)
- GPR87 (G protein-coupled receptor 87)
- RPTN (repetin)
- RAET1L (retinoic acid early transcript 1L)
- SPRR1A (small proline rich protein 1A)
- PLEKHN1 (pleckstrin homology domain containing N1)
- KRT16P6 (keratin 16 pseudogene 6)
- RNF39 (ring finger protein 39)
- CALML5 (calmodulin like 5)
- SLC39A2 (solute carrier family 39 member 2)
- PGLYRP4 (peptidoglycan recognition protein 4)
- KRT16 (keratin 16)
- EPS8L1 (EPS8 signaling adaptor L1)
- C22orf23 (chromosome 22 open reading frame 23)
- LIPK (lipase family member K)
- S100A2 (S100 calcium binding protein A2)
- SERPINB5 (serpin family B member 5)
- TGM1 (transglutaminase 1)
- KRT78 (keratin 78)
- CNFN (cornifelin)
- CDSN (corneodesmosin)
- KRT6A (keratin 6A)
- TRIM29 (tripartite motif containing 29)
- SPRR2E (small proline rich protein 2E)
- CRYBG2 (crystallin beta-gamma domain containing 2)
- FAT2 (FAT atypical cadherin 2)

Set: Bathing suit ichthyosis ORPHA:100976
